Gene list: YCF1
Species: Saccharomyces cerevisiae
Database: YeastEnrichr library PPI Hubs BioGRID 2018
Set type: interaction partners of the named gene

Genes (56):
ADH1, ARC1, ASC1, BFR1, BMH1, CBR1, CCT3, CDC19, CKA1, CKA2, CKB1, CKB2, CMR1, COF1, DHH1, EFB1, EGD1, EGD2, FAB1, FAS2, FBA1, GPM1, GTS1, GTT1, HAL5,
IPL1, ISW1, KIN4, LSM8, NAB2, NUM1, PAB1, PDC1, PGK1, PHO81, PSA1, PSG1, RAS2, RGC1, RHO1, SNU13, SOD1, SSB2, STM1, TFG1, TIF3, TMA108, TMA7, TUS1, VAM3,
VMA10, VPS33, YCF1, YCK3, YNL208W, YPT7
